Gene class: Pancreas - Macrophages (cell type enriched in tissue)
Species: Homo sapiens
Database: Human Protein Atlas

Genes (90):
- CENPE (centromere protein E)
- C3AR1 (complement C3a receptor 1)
- CD86 (CD86 molecule)
- RNASE6 (ribonuclease A family member 6)
- TLR8 (toll like receptor 8)
- P2RY13 (purinergic receptor P2Y13)
- GPR82 (G protein-coupled receptor 82)
- PTAFR (platelet activating factor receptor)
- CLEC7A (C-type lectin domain containing 7A)
- BLM (BLM RecQ like helicase)
- HCLS1 (hematopoietic cell-specific Lyn substrate 1)
- MAFB (MAF bZIP transcription factor B)
- LRRC25 (leucine rich repeat containing 25)
- ITGB2 (integrin subunit beta 2)
- SIGLEC14 (sialic acid binding Ig like lectin 14)
- ALOX15B (arachidonate 15-lipoxygenase type B)
- FUCA1 (alpha-L-fucosidase 1)
- LY86 (lymphocyte antigen 86)
- CYBB (cytochrome b-245 beta chain)
- PCNA (proliferating cell nuclear antigen)
- SIGLEC10 (sialic acid binding Ig like lectin 10)
- STAB1 (stabilin 1)
- TFEC (transcription factor EC)
- CSF1R (colony stimulating factor 1 receptor)
- GBA1 (glucosylceramidase beta 1)
- MRC1 (mannose receptor C-type 1)
- GPR34 (G protein-coupled receptor 34)
- MS4A4E (membrane spanning 4-domains A4E)
- SERPINA5 (serpin family A member 5)
- NEFH (neurofilament heavy chain)
- PSAP (prosaposin)
- LAMP1 (lysosome associated membrane protein 1)
- LILRB4 (leukocyte immunoglobulin like receptor B4)
- FCGR3A (Fc gamma receptor IIIa)
- HPS6 (HPS6 biogenesis of lysosomal organelles complex 2 subunit 3)
- SIRPB2 (signal regulatory protein beta 2)
- MS4A6A (membrane spanning 4-domains A6A)
- NCKAP1L (NCK associated protein 1 like)
- CLEC4E (C-type lectin domain family 4 member E)
- TYROBP (transmembrane immune signaling adaptor TYROBP)
- CD163 (CD163 molecule)
- CD33 (CD33 molecule)
- FPR3 (formyl peptide receptor 3)
- MS4A7 (membrane spanning 4-domains A7)
- CPM (carboxypeptidase M)
- C1QC (complement C1q C chain)
- IDH1 (isocitrate dehydrogenase (NADP(+)) 1)
- MFSD1 (major facilitator superfamily domain containing 1)
- P2RY12 (purinergic receptor P2Y12)
- SCIMP (SLP adaptor and CSK interacting membrane protein)
- FCGR2A (Fc gamma receptor IIa)
- SLC1A3 (solute carrier family 1 member 3)
- FCER1G (Fc epsilon receptor Ig)
- AIFM1 (apoptosis inducing factor mitochondria associated 1)
- ADORA3 (adenosine A3 receptor)
- TREM2 (triggering receptor expressed on myeloid cells 2)
- ARL11 (ARF like GTPase 11)
- LILRA2 (leukocyte immunoglobulin like receptor A2)
- LAPTM5 (lysosomal protein transmembrane 5)
- TBXAS1 (thromboxane A synthase 1)
- FCGBP (Fc gamma binding protein)
- SLA (Src like adaptor)
- TM6SF1 (transmembrane 6 superfamily member 1)
- SIGLEC7 (sialic acid binding Ig like lectin 7)
- C1QA (complement C1q A chain)
- DOK2 (docking protein 2)
- MS4A4A (membrane spanning 4-domains A4A)
- PIK3R5 (phosphoinositide-3-kinase regulatory subunit 5)
- CD14 (CD14 molecule)
- PEAK3 (PEAK family member 3)
- SLC37A2 (solute carrier family 37 member 2)
- DDX28 (DEAD-box helicase 28)
- CD180 (CD180 molecule)
- NCAPH (non-SMC condensin I complex subunit H)
- FGD2 (FYVE, RhoGEF and PH domain containing 2)
- CD53 (CD53 molecule)
- EBI3 (Epstein-Barr virus induced 3)
- CSF2RA (colony stimulating factor 2 receptor subunit alpha)
- C6 (complement C6)
- PEPD (peptidase D)
- VSIG4 (V-set and immunoglobulin domain containing 4)
- IGSF21 (immunoglobin superfamily member 21)
- TIPE2 (TNF alpha induced protein 8 like 2)
- MPEG1 (macrophage expressed 1)
- C1QB (complement C1q B chain)
- ALOX5AP (arachidonate 5-lipoxygenase activating protein)
- MSR1 (macrophage scavenger receptor 1)
- AIF1 (allograft inflammatory factor 1)
- SIGLEC1 (sialic acid binding Ig like lectin 1)
- DHRS7 (dehydrogenase/reductase 7)
